Set: intestinal epithelial cell differentiation
Species: Danio rerio
Database: FishEnrichr library Phenotype GeneRIF Predicted zscore
Set type: genes predicted for the term from their co-expression with genes already linked to it

Genes (86):
col1a1b, dla, tp63, tgfb3, lfng, dlx5a, dbx1b, tnnt3a, nr2f2, pax9, cdkn1ca, tbx18, ntn1b, shha, epha4a, enc3, fzd2, col4a5, net1, anxa3a, prdm12b, nr2e1, col2a1a, ackr3b, pitx3,
mmp2, sox11a, notch3, sparc, jupa, col9a1b, sp9, cav3, neurog1, pou3f2b, ajuba, sox9a, cdon, ascl1b, col4a6, rpl36, jdp2b, rpl22, plod1a, isl2a, naca, yap1, rps19, gli2a, lum,
foxc1b, dlx3b, tfap2a, smad1, s1pr1, wls, meis1b, fras1, nr2f1a, tbx2a, hapln1a, col1a1a, cnn2, fzd7a, col12a1b, and1, tmsb4x, creb3l2, otpb, boc, cav1, slit3, cyp26c1, itga8, itgav,
egfl6, mmp14a, col18a1a, col11a2, znf503, cfl1l, hoxd4a, dld, mdka, otpa, cyp26b1
